decreased level of surface class I molecules
Mus musculus, Mouse Genome Informatics, Mammalian Phenotype annotations of single-gene genotypes

reduced expression of major histocompatibility complex class I molecules at the cell surface

Identifier: MP:0001841
Synonyms: reduced level of surface class I molecules
Parent terms: is a abnormal level of surface class I molecules

Genes whose perturbation gives this phenotype (9):
- B2m (beta-2 microglobulin): B2m<tm1Unc>/B2m<tm1Unc> PMID:2112266; B2m<tm1Unc>/B2m<+> PMID:2112266
- Stat2 (signal transducer and activator of transcription 2): Stat2<p117>/Stat2<p117> PMID:19272190
- Psmb8 (proteasome (prosome, macropain) subunit, beta type 8 (large multifunctional peptidase 7)): Psmb8<tm1Hjf>/Psmb8<tm1Hjf> PMID:8066463; Psmb8<tm1Hjf>/Psmb8<tm1Hjf> PMID:22197977
- Erap1 (endoplasmic reticulum aminopeptidase 1): Erap1<tm1Iay>/Erap1<tm1Iay> PMID:16754858; Erap1<tm1Nsha>/Erap1<tm1Nsha> PMID:16299505; Erap1<tm1Luc>/Erap1<tm1Luc> PMID:16505142; 2 more
- Stat1 (signal transducer and activator of transcription 1): Stat1<tm1Dlv>/Stat1<tm1Dlv> PMID:14670297
- Tap2 (transporter 2, ATP-binding cassette, sub-family B (MDR/TAP)): Tap2<m1Btlr>/Tap2<m1Btlr>
- Prkdc (protein kinase, DNA activated, catalytic polypeptide): Prkdc<scid>/Prkdc<scid> PMID:7995938
- Tapbp (TAP binding protein): Tapbp<tm1Gjh>/Tapbp<tm1Gjh> PMID:10973281; Tapbp<tm1Luc>/Tapbp<tm1Luc> PMID:10981964
- Tap1 (transporter 1, ATP-binding cassette, sub-family B (MDR/TAP)): Tap1<tm1Arp>/Tap1<tm1Arp> PMID:1473153; Tap1<tm1Arp>/Tap1<tm1Arp> PMID:10973281
